negative regulation of intracellular steroid hormone receptor signaling pathway (GO:0033144)
Homo sapiens, miEAA, GO Annotations indirect mature

microRNAs (113):
- hsa-miR-765
- hsa-miR-6842-5p
- hsa-miR-637
- hsa-miR-1237-5p
- hsa-miR-1245b-3p
- hsa-miR-4447
- hsa-miR-486-3p
- hsa-miR-122-5p
- hsa-miR-3116
- hsa-miR-4488
- hsa-miR-1275
- hsa-miR-6783-5p
- hsa-miR-4728-5p
- hsa-miR-5194
- hsa-miR-875-3p
- hsa-miR-7110-5p
- hsa-miR-2278
- hsa-miR-6876-5p
- hsa-miR-4468
- hsa-miR-4756-5p
- hsa-miR-3664-3p
- hsa-miR-4665-5p
- hsa-miR-4779
- hsa-miR-5010-5p
- hsa-miR-625-5p
- hsa-miR-6870-5p
- hsa-miR-6825-5p
- hsa-miR-1914-3p
- hsa-miR-6878-5p
- hsa-miR-6771-3p
- hsa-miR-3662
- hsa-miR-6783-3p
- hsa-miR-6766-5p
- hsa-miR-149-3p
- hsa-miR-7154-3p
- hsa-miR-4739
- hsa-miR-203a-3p
- hsa-miR-1909-3p
- hsa-miR-6848-5p
- hsa-miR-6731-5p
- hsa-miR-4697-5p
- hsa-miR-92a-2-5p
- hsa-miR-3141
- hsa-miR-5698
- hsa-miR-6894-5p
- hsa-miR-6787-5p
- hsa-miR-1253
- hsa-miR-4518
- hsa-miR-6738-5p
- hsa-miR-8085
- hsa-miR-124-3p
- hsa-miR-4763-3p
- hsa-miR-1-3p
- hsa-miR-3179
- hsa-miR-7111-5p
- hsa-miR-6782-5p
- hsa-miR-5681a
- hsa-miR-6742-3p
- hsa-miR-1908-5p
- hsa-miR-7847-3p
- hsa-miR-3646
- hsa-miR-561-3p
- hsa-miR-320a-3p
- hsa-miR-1910-5p
- hsa-miR-5197-3p
- hsa-miR-4723-5p
- hsa-miR-148a-5p
- hsa-miR-423-3p
- hsa-miR-4472
- hsa-miR-665
- hsa-miR-5192
- hsa-miR-6722-3p
- hsa-miR-1321
- hsa-miR-6785-5p
- hsa-miR-608
- hsa-miR-4533
- hsa-miR-342-3p
- hsa-miR-6852-5p
- hsa-miR-6732-5p
- hsa-miR-3175
- hsa-miR-4534
- hsa-miR-4428
- hsa-miR-6889-5p
- hsa-miR-6716-3p
- hsa-miR-6777-5p
- hsa-miR-6124
- hsa-miR-16-5p
- hsa-miR-6756-5p
- hsa-miR-3148
- hsa-miR-6752-5p
- hsa-miR-1225-3p
- hsa-miR-4693-3p
- hsa-miR-1252-3p
- hsa-miR-1266-5p
- hsa-miR-412-3p
- hsa-miR-4476
- hsa-miR-663a
- hsa-miR-766-5p
- hsa-miR-6838-3p
- hsa-miR-939-3p
- hsa-miR-516a-5p
- hsa-miR-6721-5p
- hsa-miR-1343-3p
- hsa-miR-149-5p
- hsa-miR-4749-5p
- hsa-miR-6849-3p
- hsa-miR-216a-5p
- hsa-miR-1207-5p
- hsa-miR-4525
- hsa-miR-6846-5p
- hsa-miR-4651
- hsa-miR-6883-5p
- hsa-miR-4706
